GO term: homeostasis of number of cells within a tissue
Species: Danio rerio
Database: Gene Ontology annotations
Description: Any biological process involved in the maintenance of the steady-state number of cells within a population of cells in a tissue.
Identifier: GO:0048873
Parent terms: is a tissue homeostasis; is a homeostasis of number of cells
Child terms with annotated genes: regulation of cell proliferation involved in tissue homeostasis (1); regulation of apoptosis involved in tissue homeostasis (2)
Aspect: biological process
Evidence codes: IMP mutant phenotype

Genes annotated directly (1):
- piezo1 (piezo type mechanosensitive ion channel component 1 (Er blood group)): acts upstream of or within, IMP PMID:22504183

Further genes annotated to more specific terms (3):
septin2 ift88 lef1
